Organism: Schizosaccharomyces pombe
Source: Gene Ontology annotations
Aspect: cellular component
Evidence codes: IDA direct assay

Genes annotated directly (3):
- dis2 (type 1 serine/threonine-protein phosphatase catalytic subunit Dis2): part of, IDA PMID:24945319
- ppn1 (cleavage and polyadenylation specificity factor complex-associated protein): part of, IDA PMID:24945319
- swd22 (Set1C-histone-H3K4 methyltransferase complex subunit Swd2): part of, IDA PMID:24945319

GO term: DPS complex
A protein serine/threonine phosphatase complex that in S. pombe consists of the proteins Dis2, Ppn1, and Swd22.
Identifier: GO:1990567
Parent terms: is a protein serine/threonine phosphatase complex
